Organism: Homo sapiens
Source: MSigDB 2026.2.Hs, GO molecular function

Members (9):
- LTF (lactotransferrin)
- DEFB123 (defensin beta 123)
- DEFB118 (defensin beta 118)
- DEFB115 (defensin beta 115)
- DEFB135 (defensin beta 135)
- MROH1 (maestro heat like repeat family member 1)
- NINJ1 (ninjurin 1)
- DEFB121 (defensin beta 121)
- DEFB125 (defensin beta 125)

Gene set: GOMF_MEMBRANE_DESTABILIZING_ACTIVITY
membrane destabilizing activity
Exact source: GO:0140912
